Organism: Homo sapiens
Source: Rat Genome Database Pathway Ontology annotations
Evidence codes: IEA electronic annotation

Genes annotated directly (2):
- CCNB1 (cyclin B1): IEA
- CDK1 (cyclin dependent kinase 1): IEA

Pathway: G2/M DNA replication checkpoint pathway
Those pathways that assure the genome is replicated only once per cell cycle. The checkpoints control for damaged and un-replicated DNA. Un-replicated DNA signals to block the cell cycle from proceeding. The mechanism by which the cell detects un-replicated DNA is not known.
Identifier: PW:0000385
Parent terms: is a G2/M checkpoint pathway
